Compound: METHIOCARB
Species: Homo sapiens
Database: DSigDB
Evidence: PubChem bioassay activity

Targets (2):
- ESR1 (estrogen receptor 1): Potency 25.1189 uM
- NFE2L2 (NFE2 like bZIP transcription factor 2): Potency 27.306 uM
